Organism: Homo sapiens
Source: Probes & Drugs

Targets (8):
- ITGA5 (integrin subunit alpha 5): biochemical pActivity 8.52
- ITGA8 (integrin subunit alpha 8): biochemical pActivity 9.3
- ITGAV (integrin subunit alpha V): biochemical pActivity 9.22
- ITGB1 (integrin subunit beta 1): biochemical pActivity 9.0
- ITGB3 (integrin subunit beta 3): biochemical pActivity 8.52
- ITGB5 (integrin subunit beta 5): biochemical pActivity 9.22
- ITGB6 (integrin subunit beta 6): biochemical pActivity 9.3
- ITGB8 (integrin subunit beta 8): biochemical pActivity 9.52

Compound: US10035778, Example 16
